Transcription factor: Setd2 (SET domain containing 2)
Species: Mus musculus
Database: TransmiR v3, ChIP-seq

Level 1: binding at a predicted promoter (1):
mmu-mir-101c
